# NADH dehydrogenase complex assembly

Organism: Canis lupus familiaris
Source: Gene Ontology annotations
Aspect: biological process
Evidence codes: IEA electronic annotation

The aggregation, arrangement and bonding together of a set of components to form an NADH dehydrogenase complex.

Genes annotated directly (1):
- NDUFAF1 (NADH:ubiquinone oxidoreductase complex assembly factor 1): involved in, IEA

Further genes annotated to more specific terms (38):
- A0A8I3NJN4
- A0A8I3NVJ4
- A0A8I3P0U7
- BCS1L (BCS1 homolog, ubiquinol-cytochrome c reductase complex chaperone)
- COA1 (cytochrome c oxidase assembly factor 1)
- DMAC1 (distal membrane arm assembly component 1)
- DMAC2 (distal membrane arm assembly component 2)
- ECSIT (ECSIT signaling integrator)
- FOXRED1 (FAD dependent oxidoreductase domain containing 1)
- LYRM2 (LYR motif containing 2)
- ND1 (NADH dehydrogenase subunit 1)
- ND2 (NADH dehydrogenase subunit 2)
- ND4 (NADH dehydrogenase subunit 4)
- ND5 (NADH dehydrogenase subunit 5)
- ND6 (NADH dehydrogenase subunit 6)
- NDUFA13 (NADH:ubiquinone oxidoreductase subunit A13)
- NDUFA6 (NADH:ubiquinone oxidoreductase subunit A6)
- NDUFAF2 (NADH:ubiquinone oxidoreductase complex assembly factor 2)
- NDUFAF3 (NADH:ubiquinone oxidoreductase complex assembly factor 3)
- NDUFAF4 (NADH:ubiquinone oxidoreductase complex assembly factor 4)
- NDUFAF5 (NADH:ubiquinone oxidoreductase complex assembly factor 5)
- NDUFAF6 (NADH:ubiquinone oxidoreductase complex assembly factor 6)
- NDUFAF7 (NADH:ubiquinone oxidoreductase complex assembly factor 7)
- NDUFAF8 (NADH:ubiquinone oxidoreductase complex assembly factor 8)
- NDUFB2 (NADH:ubiquinone oxidoreductase subunit B2)
- NDUFB3 (NADH:ubiquinone oxidoreductase subunit B3)
- NDUFS1 (NADH:ubiquinone oxidoreductase core subunit S1)
- NDUFS2 (NADH:ubiquinone oxidoreductase core subunit S2)
- NDUFS4 (NADH:ubiquinone oxidoreductase subunit S4)
- NDUFS5 (NADH:ubiquinone oxidoreductase subunit S5)
- NDUFS7 (NADH:ubiquinone oxidoreductase core subunit S7)
- NDUFS8 (NADH:ubiquinone oxidoreductase core subunit S8)
- NUBPL (NUBP iron-sulfur cluster assembly factor, mitochondrial)
- OXA1L (OXA1L mitochondrial inner membrane protein)
- TIMM21 (translocase of inner mitochondrial membrane 21)
- TIMMDC1 (translocase of inner mitochondrial membrane domain containing 1)
- TMEM126A (transmembrane protein 126A)
- TMEM126B (transmembrane protein 126B)

Identifier: GO:0010257
Parent terms: is a protein-containing complex assembly
Child terms with annotated genes: mitochondrial respiratory chain complex I assembly (39)
